Transcription factor: ZNF404 (zinc finger protein 404)
Species: Homo sapiens
Database: ChEA3 tissue library, innate immunity
Content: genes co-expressed with the factor in samples of this tissue

Co-expressed genes (300):
MAP9, HMGN1, ENO2, IRX2, KIF21A, HTATSF1, TCAF1, VANGL2, PPFIA4, STK36, FGF11, ARHGAP21, TRIB2, NPAS3, ZIC2, TMEM132C, ZNF334, FNBP1L, TTC3, LRRC7, RCOR2, WSB1, PPFIA2, KIAA0408, RUNX1T1,
PTPRD, FAM171A1, MSL1, RCN2, HLTF, SNAP91, OGA, DCLK2, SCHIP1, POU3F3, ATAD1, CTNND2, NINL, ABI2, NOVA1, FEZ1, TUBB2B, GOLGA2P10, CDH2, CASD1, NAP1L1, ZNF606, NAPB, SORBS1, USP22,
PAX3, GRIA2, NREP, NDRG4, EN1, ZIC1, DCLK1, SOX11, KAZN, GPM6B, PDZRN3, NUDT11, ABCB6, POU4F1, KIF3A, IGDCC4, TRPC1, ZNF711, SLAIN1, GOLGA6L9, IRX1, SLC35F1, CNN3, STOX2, PURG,
NADK2, TRIM9, PCP4L1, CADPS, MAP6, CASTOR3P, ADGRB3, ARHGEF25, SOX1, ARFGEF3, NR2F2, GNG2, DZIP1, AGAP1, NFIA, RFX4, TMEM35A, B3GALNT1, MAPK10, MAGED4B, SPRY1, RP11-382A20.3, PIP4K2B, WNT3, LSM14A,
SULT4A1, CASK, SEMA6A, GPRASP1, SOBP, BNIP3, DDAH1, HNRNPDL, CRMP1, ARK2C, SMARCA1, ELAVL4, GDPD2, PFN2, CBX1, NTM, POU3F2, RBFOX2, RBFOX1, ATRX, KIF26B, SPTBN1, ALKBH5, RGMB, CLIP3,
CHL1, MYEF2, SHC3, MYH10, KCNQ2, PJA1, SOX9, KIF5C, CPE, ID4, FIBIN, CD24, KLC1, PRR36, PTN, NMNAT2, CTNNA2, CACHD1, OBSL1, NEUROD6, ARMCX3, MORN4, DHX40, ZNF536, MIR9-1HG,
DLG2, IL17RD, HSDL1, DIRAS1, RP11-618P17.4, CEP290, MAGI1, PPP1R3C, AUTS2, EBF3, MAGEF1, PHF21B, NSG2, PDE9A, EGLN1, PSD2, MARK1, NOL4, DPYSL3, NAP1L3, LMTK3, EPB41L4B, ELMOD1, FHL1, GPM6A,
KLHDC2, CACNA2D1, TMEM178A, GRIA3, SOX4, WNK3, CFDP1, ST8SIA1, PAK3, TUB, PGAP4, AP2B1, CACNA1C, SIX2, MEX3A, PAM, SYT11, KLHDC8A, DLG3, SMARCC2, PKIA, DZIP3, KIF5A, GRIA4, DISP3,
B4GAT1, RNF182, TMEM178B, STK39, TSPAN5, SLC17A6, MBOAT2, EBF2, FIGN, BRSK2, STMN2, MYT1L, KIAA1549L, NYAP1, WNT7A, NDFIP1, NUDT3, AFDN, REEP1, ARHGAP35, RTN3, ANK2, DPP10, SGCB, RP3-403A15.5,
MAP2, MXI1, TMTC4, GPRASP2, DACH1, TCEAL4, ELAVL2, FBXO11, ADCYAP1, DENND2A, SLC25A4, SDK1, ROBO1, FRRS1L, DBN1, MTURN, MAGED4, DPYSL4, TRAM1L1, DYNC1LI2, NOS1AP, NRG3, STMN4, NCAN, TRIM45,
PAFAH1B1, AKAP6, QKI, MAST1, TRIM2, MN1, NXPH4, ADGRL3, DCX, CALB2, RAB6B, POU3F4, CRB2, SCAMP1, SEPTIN7, PNMA2, NOVA2, ROBO2, JAM2, LDB2, NEO1, BBS2, KIAA1549, SERTAD4, MCF2L,
NHLH2, IFT140, GRIA1, TUSC3, CXADR, ZC3H13, LRP4, GNAO1, RP11-114H7.1, NFIB, ACSS3, PGAP1, CNR1, ZIC3, ENOX1, KLF7, HABP4, ZFYVE9, GOLGA2P7, PEG3, ASXL3, LRRN1, FZD3, ZIC4, PCDHGB7
